negative regulation of negative chemotaxis
Sus scrofa, Gene Ontology annotations

Any process that stops, prevents, or reduces the frequency, rate or extent of the directed movement of a motile cell or organism towards a lower concentration in a concentration gradient of a specific chemical.

Identifier: GO:0050925
Synonyms: down regulation of negative chemotaxis; down-regulation of negative chemotaxis; downregulation of negative chemotaxis
Parent terms: is a negative regulation of chemotaxis; is a regulation of negative chemotaxis
Regulates: negatively regulates negative chemotaxis
Aspect: biological process
Evidence codes: IEA electronic annotation

Genes annotated directly (1):
- ROBO1 (roundabout guidance receptor 1): involved in, IEA
